Gene list: WNK1
Organism: Homo sapiens
Source: Harmonizome dataset KEA Substrates of Kinases
Set type: kinase
Association: substrate-kinase associations from low-throughput or high-throughput phosphoproteomics data
Measurement: association by data aggregation
WNK lysine deficient protein kinase 1. This gene encodes a member of the WNK subfamily of serine/threonine protein kinases. The encoded protein may be a key regulator of blood pressure by controlling the transport of sodium and chloride ions. Mutations in this gene have been associated with pseudohypoaldosteronism type II and hereditary sensory neuropathy type II. Alternatively spliced transcript variants encoding different isoforms have been described but the full-length nature of all of them has yet to be determined.[provided by RefSeq, May 2010] (NCBI Entrez Gene Database, 65125)
Link: http://www.ncbi.nlm.nih.gov/gene/65125

Genes (8):
GLIS2, OSR1, OXSR1, SLC12A6, STK39, SYT2, WNK1, WNK4
